primary ovarian insufficiency 18
Homo sapiens, Rat Genome Database disease ontology annotations

A primary ovarian insufficiency characterized by irregular menstrual cycles and cessation of menstruation in the third decade of life that has material basis in homozygous or compound heterozygous mutation in C14orf39 on chromosome 14q23.1.

Identifier: DOID:0112269
Synonyms: POF18; premature ovarian failure 18
Parent terms: is a autosomal recessive disease; is a primary ovarian insufficiency
Evidence codes: IAGP association of genotype and phenotype

Genes annotated directly (1):
- C14orf39 (chromosome 14 open reading frame 39): IAGP from ClinVar; IAGP from OMIM; IAGP from ClinVar PMID:25741868
